# cellular response to oxygen-containing compound

Organism: Drosophila melanogaster
Source: Gene Ontology annotations
Aspect: biological process
Evidence codes: IEA electronic annotation

Any process that results in a change in state or activity of a cell (in terms of movement, secretion, enzyme production, gene expression, etc.) as a result of an oxygen-containing compound stimulus.

Genes annotated directly (2):
- Pdk1 (Phosphoinositide-dependent kinase 1): involved in, IEA
- Ac3 (Adenylate cyclase 3): involved in, IEA

Further genes annotated to more specific terms (141):
Ir64a Prx1 Ccs 5-HT7 uex JhI-21 br Ilp7 5-HT1A mir-let7 DJ-1alpha Galphaq Tak1 Syx16 mir-125 Pka-R2 InR Rap1 TP53INP Traf6 Drat Lnk Pepck1 mir-100 Lst
bsk Ilp3 Utx raptor drk Sod2 CrzR CG5056 sand foxo Galphaf meep Ggamma30A rictor Vps33B Pi3K92E Sik3 Crz p38a Pka-C1 Thor Stat92E cnk Pi3K21B Sirup
mir-311 put Sec13 mAChR-B Cam Ilp2 ppk28 EcR CG11596 CapaR mAChR-C CG32638 Dsor1 p38b mir-313 mir-965 Sod3 Sh FASN2 slpr ACC CG4390 chico Gr43a mir-310
Ilp6 CG42450 nclb 5-HT2A PICK1 daw Set2 Sirt1 tub DopEcR tzn HDAC4 Smox Dop1R1 FASN1 Lpin Rsod Blimp-1 usp Galphas Sin1 5-HT1B Nup98-96 Pepck2 lncRNA:let7C
mAChR-A Oatp74D Glo1 sima Sik2 Pdxk mir-312 Dop1R2 Ir8a srl S6k 5-HT2B Hr38 Fdh Glyp Hnf4 Glys Itpr Akap200 Rheb Dop2R dj-1beta pll Ilp8 Ilp4
tgo fkh Sesn Sod1 CG30487 Gbeta5 Ilp5 mTor Prx2 PRL-1 Myc Vps16B Ilp1 Akt Crtc rl

Identifier: GO:1901701
Synonyms: cellular response to oxygen molecular entity
Parent terms: is a cellular response to chemical stimulus; is a response to oxygen-containing compound
Child terms with annotated genes: cellular response to reactive oxygen species (15); cellular response to sterol (15); cellular response to methionine (1); cellular response to lipopolysaccharide (5); cellular response to peptidoglycan (2); cellular response to L-leucine (2); cellular response to carbon dioxide (4); cellular response to acetate (2); cellular response to cAMP (2); cellular response to carbohydrate stimulus (17); cellular response to peptide hormone stimulus (42); cellular response to salicylic acid stimulus (1); cellular response to water stimulus (2); cellular response to nitric oxide (4); cellular response to catecholamine stimulus (15); cellular response to alcohol (24); cellular response to aldehyde (5); cellular response to ketone (18); cellular response to acetylcholine (3)
